Virus MINT Protein-Viral Protein Interactions
Organism: Homo sapiens
Source: Harmonizome
Interactions between viral and human proteins manually curated from literature

P17361: BAD, BAX, BCL2L11, BID
  viral protein derived from Vaccinia virus (strain Western Reserve / WR) (Virus MINT)
P06428: DLG1, GPS2, MAGI1, XRCC1
  viral protein derived from Human papillomavirus type 8 (Virus MINT)
P68467: DDX3X, IRAK2, TRAF6
  viral protein derived from Vaccinia virus (strain Copenhagen) (Virus MINT)
P03264: NFIA
  viral protein derived from Human adenovirus 2 (Virus MINT)
